Organism: Homo sapiens
Source: Harmonizome dataset GO Biological Process Annotations
Set type: biological process
Association: gene-biological process associations from curated gene annotations
Measurement: association by literature curation

Genes (13):
- ADRA1A (adrenoceptor alpha 1A)
- ADRA1B (adrenoceptor alpha 1B)
- ADRA1D (adrenoceptor alpha 1D)
- ADRA2A (adrenoceptor alpha 2A)
- ADRA2B (adrenoceptor alpha 2B)
- ADRA2C (adrenoceptor alpha 2C)
- ADRB1 (adrenoceptor beta 1)
- ADRB2 (adrenoceptor beta 2)
- ADRB3 (adrenoceptor beta 3)
- PDE4D (phosphodiesterase 4D)
- PLN (phospholamban)
- RAPGEF2 (Rap guanine nucleotide exchange factor 2)
- RYR2 (ryanodine receptor 2)

Gene set: adrenergic receptor signaling pathway
A series of molecular signals generated as a consequence of an adrenergic receptor binding to one of its physiological ligands. (Gene Ontology, GO_0071875)
Link: http://amigo.geneontology.org/amigo/term/GO:0071875
